microRNA set: Translesion synthesis by POLK
Species: Homo sapiens
Database: miEAA, miRPathDB Reactome mature

microRNAs (13):
hsa-miR-301a-3p, hsa-miR-488-3p, hsa-miR-130a-3p, hsa-miR-130b-3p, hsa-miR-615-3p, hsa-miR-3666, hsa-miR-6730-5p, hsa-miR-4295, hsa-miR-6716-5p, hsa-miR-454-3p, hsa-miR-653-5p, hsa-miR-93-5p, hsa-miR-301b-3p
